Organism: Homo sapiens
Source: ChEA3, Enrichr query co-occurrence library
Content: the 300 genes that most often appear with the factor in gene lists submitted for enrichment analysis

Co-occurring genes (298):
ITM2C, HOOK2, NCOA3, TNRC18, GDF15, PLEC, EGR1, JUN, DDIT4, AGRN, BHLHE40, FASN, PDPK1, PPP1R15A, CIC, NEURL1, NCOR2, ZMIZ2, PRKCSH, POLR1G, LRIG1, HHAT, FBRSL1, FBRS, SRCAP,
SQSTM1, JUND, AGAP3, DDR2, LTBP2, SBNO2, PXDN, H1-10, HSPB1, AHDC1, JUNB, PKN1, NAB2, MRTFA, MELTF, IRS2, TMEM259, VEGFA, KMT2D, DOT1L, PLXNB2, FSCN1, SLC7A5, HMGA1, CIRBP,
KDM6B, RHOB, RALGDS, SESN2, PIM3, OGFR, HMOX1, MAPK8IP3, INTS1, NR5A1, CROCC, ACAP3, MAFK, RHPN1, RARA, TINAGL1, SSBP4, ULK1, TRAF3, MICALL2, MLF2, RNASE12, WIZ, SBF1, VGF,
KMT5C, KMT2B, ATXN2L, CEBPB, IRF2BP1, CELSR1, KIFC2, CBX4, TRIB3, ZBTB7A, PKD1, MYH9, ABCA7, PPP1R37, ETF1, GC, SMIM29, ZNF787, HELZ2, MAP7D1, GADD45B, COLEC11, MYO9B, RANGAP1, EHD1,
LAMA5, DDOST, GIGYF1, SNRNP70, BCL9L, COL18A1, SLC16A3, CLCN7, SPTBN2, INF2, TTYH3, PRR12, TCF7L1, MBD3, MKNK2, CAPN15, CLUH, FANCA, SERPINB8, HOOK1, PHLDA1, LMF2, SLC43A2, KLHL21, FOXK1,
LENG8, TRIM28, CCND1, EEF2, GADD45G, MYC, DUSP12, MTCL2, ATF3, CHD6, UAP1L1, MIB2, ATN1, SLC1A5, SREBF1, KHSRP, CDKN1A, ZBTB7B, RABL6, PRNP, PNPLA2, TNPO2, GIT1, GRINA, CHTF18,
KIFC3, EFNA2, GPSM1, CACNA1A, MRPS12, AURKB, STK11, PPP1R9B, ARHGDIA, OSER1, ZFP36L1, TNFAIP2, TMEM132A, ATAD3B, PTP4A3, REPIN1, IGFBP2, MRPL41, FBXW5, CNOT12, SLC4A2, FAM20C, PWWP2B, FOS, ZMIZ1,
TUBGCP6, ABCB1, PRRC2A, SLC3A2, LMNB2, CLIP2, C1D, NISCH, FOSL1, PCNX3, NFKB2, ZNF777, HECA, PLK3, SLC75A1, ADGRG1, SLC27A1, COL6A1, TRPM2, MCRIP1, IRF2BPL, CTIF, ZNF865, AHNAK, CHAC1,
NUP210, CLSTN3, RFX1, H2AX, PALM, ARHGAP45, GAMT, SMTN, POLR2A, HIC1, GRK2, AP5Z1, TOM1, RXRA, SPEN, PTPRF, CEBPA, PLXNA3, CHD3, UBTF, CBX6, IER3, BCL3, TRABD, SOCS3,
CD82, ARHGEF1, PPP1R12C, SERPINH1, ADGRL1, DUSP6, FAM171A2, CASKIN2, PDLIM7, PLK2, NCKAP5L, SCARF2, WDR90, ZNF444, ZNF579, ZNF598, SELENOO, LFNG, TGFB1, IGFBP4, DGKZ, OSGIN1, MIDEAS, CENPB, SLC7A11,
MAD1L1, LTBP4, TSKU, RAVER1, PLXNB1, MAP2K2, HDAC5, MLLT1, LRP5, EPHA2, REXO1, IER5L, GNB2, PLXND1, TAOK2, FBXL19, CTSD, MAN2C1, MYBBP1A, DBN1, LGALS1, SRRM2, CAPN1, FTL, KLC2,
ZYX, MAP2K3, TRMT61A, KDM4B, LRFN4, NOTCH1, SRXN1, EFHD2, ERRFI1, VPS37B, DHX37, USF2, SCAF1, MAZ, IRF7, NR2F6, DPYSL2, PFKL, CEP131, LIMD2, ZC3H3, TONSL, FEM1C

Transcription factor: ZNF316 (zinc finger protein 316)
